Organism: Mus musculus
Source: TargetScan Mouse
Method: predicted from conserved seed matches in 3' UTRs; 8mer sites are usually the strongest, then 7mer-m8 and 7mer-A1

Predicted targets whose best site is 7mer-1a (112):
Slc15a5, Prpf39, Kdm7a, Smndc1, Hdhd2, Fam91a1, Mex3b, Bdnf, Csnk1a1, Fer, Sufu, Papola, Fubp1, Acvr1, Pank1, Rnf146, Spty2d1, Kpna4, Plag1, Klf3, Emx2, Znrf3, Dcun1d3, Cnot10, Spred1,
Ckap5, Kif26b, Socs6, Cstf2, Cacul1, Gsk3b, Smad5, Entpd7, Etnk2, Nrg3, Zfp644, Usp48, Brwd3, Ehf, Bmal1, Sos1, Grip1, Rab34, Sox10, Mafb, Emp2, Kansl1, Tfdp2, Rnf111, Rhoq,
Pard3b, Adam10, Mxi1, Arrb2, Enah, Spmip5, Nr3c2, Rictor, Tmem178, Cd274, Patj, Tbc1d15, C1ql2, Ehd1, Creb1, Atp6v1g1, Ngef, Fzd5, Ago3, S100pbp, Rho, Cyp7b1, Cd99l2, Peli1, Rspo2,
Eefsec, Olfml3, Xkr4, Rheb, Gria4, Cops3, Mctp1, Lcor, Nfib, Nfia, Sall1, Phf21b, Tbc1d30, Nr2f2, Pank2, Sertad2, Mark2, Syvn1, Vti1a, Apc, Elavl2, Rmc1, Agtrap, Hhip, Ubl4a,
Mims1, Zfp703, Card11, Sp1, Astn2, Atg3, Ebf1, Shh, Fgf9, Rbm47, Fgf13, Kpna1

Predicted targets whose best site is 7mer-m8 (124):
Arid4a Pde7a Kbtbd2 Prox1 Gm10797 Ywhae Gm9938 Zfp704 Tcim Macir Mier3 Traf3 Rcn2 Prorsd1 Brwd1 Usp45 Ern1 Sp3 En2 2510009E07Rik Rsrp1 Igdcc4 Pde12 N4bp1 Qki
Uba3 Ell2 Marchf7 Rora Atp2b3 Sypl1 Daam1 Eloc Cds1 Nudt5 Crebrf Letmd1 Otulinl Cacna2d1 Sdcbp Hif1a Dmtf1 Zmym2 Camta1 Septin11 Lratd1 Reps2 Cpd Acvr2a Ssh2
Ski Itgbl1 Gatad2b Zfp518b Scg2 Trip12 Selenot Aak1 Baiap2l1 Kras Fgf16 Trim2 Sema3a Chmp1b2 Ppwd1 Chd7 Stx16 Zbtb18 Dusp7 Midn Vezf1 Il21 Wnk3 Nufip2 Acbd3
Foxi3 Rnd3 Agap1 Peg3 Rab30 Tm9sf3 S1pr1 Swt1 Satb1 Map3k2 Pam Ccne1 Relch Sass6 Bcat1 Ctla4 Sox11 Zbtb20 Eif2ak1 Fbxo11 Clp1 Zfp618 Ikbke Brd1 Nell2
Cd47 Rcor1 Galnt13 Myb Sft2d2 Rptor Scn1a Cacnb4 Ano5 Cdc73 Wnk1 Mypn Ms4a1 Slc38a4 G3bp2 Kcna1 Sla Picalm Vps53 Rps6ka3 Srp54c Arl5b Fezf2 Strn3

Predicted targets whose best site is 8mer (192):
Ndfip1, Smad2, Kcna4, Nfe2l2, Ap3d1, Slc38a2, Ttl, Csnk1g2, Mbtd1, Trpc4, Rela, Rbm11, Rgp1, Tagln, Actl7a, Pcdh9, Rnf149, Usp9x, Fam168a, Ago2, Pcsk9, Socs1, Cux1, Msr1, Ift54,
Map3k14, Zfp407, Smarca4, Zfp236, Rapgef2, Fgf12, Tcf7l2, Gpm6b, Jade1, Gdf6, Gm21967, Pkn2, Zbtb1, Pura, Acta1, Mlycd, Gnas, Rccd1, Mob4, Dnajb1, Nkx3-1, Nova1, Thoc1, Ptchd4, Tshz3,
Jarid2, Sort1, Fam135a, Cdh12, Ptpn2, Carhsp1, Tbr1, Cdip1, 6430571L13Rik, Wbp1l, Ppig, Mob2, Rasef, Ncoa5, Ppp1cb, Hs6st2, Trp53inp1, Myo1d, Rs1, Rest, Upf2, Pald1, E2f2, Dhx40, Cyb561d1,
Tab2, Mef2a, Rufy2, P3h2, Mrpl39, Plekhm1, Stard6, Casp12, Paxbp1, Bcorl1, Lrp6, Trappc10, Nsun3, Cab39, Rps6ka5, Bnc2, Msantd1, Tomm20, Rnf123, Raver2, Ets1, Dyrk2, Cebpb, Kcnh7, Zfp518a,
Ywhaz, Smug1, Pou2f1, Pcdh17, Etv3, Yju2b, D5Ertd579e, Lekr1, Fosl2, Pea15a, Bach1, Mok, Uqcc1, Hnrnpa3, Arrdc4, Tenm3, Ankfn1, Tspan14, Spc25, Boc, Nrp1, Med14, Dync1i1, Fat1, Csf1r,
Sgk3, Kdm2a, Fgf7, Mybl1, Kctd16, Lcorl, Arid2, Stxbp5l, Wee1, Zswim6, Lrp1b, Inpp5d, Necap1, Wwc1, Gpd1l, Tlr5, Lrrc59, Atxn1l, Usp3, Zic3, Rab11fip2, Dnttip1, Pskh1, Nbeal1, Zfp652,
Cenpl, Trim32, Map3k10, Meis1, Tle4, Fbxl2, Inka2, Zbtb16, Lrch3, Aicda, Tcf4, Itk, Trps1, Sox1, Nkrf, Rreb1, Stc2, Sec14l5, Heca, Acot12, Cdc42ep1, Upp2, Slc39a5, Ttc28, Bsdc1,
Irf2bp2, Uap1, Zdhhc20, Fbxo33, Det1, Akap10, Trim44, Sema5a, Cdon, Tada2b, H3f3a, Antxr2, Sf3b1, Myo10, Hivep2, Tnik, Lamp2

microRNA family: miR-155-5p
